Organism: Mus musculus
Source: miEAA, NPInter mature

microRNAs (1):
mmu-miR-6240

microRNA set: 1700037H04Rik
